Organism: Rattus norvegicus
Source: miEAA, miRBase Seed family mature

microRNAs (2):
- rno-miR-17-1-3p
- rno-miR-20b-3p

microRNA set: CUGCAGU
